Mesenchymal Stromal Cell Bone Marrow Human
Homo sapiens, Enrichr library CellMarker 2024

Set type: marker genes of a cell type
Resource: http://bio-bigdata.hrbmu.edu.cn/CellMarker/

Genes (23):
- CSPG4 (chondroitin sulfate proteoglycan 4)
- ISLR (immunoglobulin superfamily containing leucine rich repeat)
- LEPR (leptin receptor)
- THY1 (Thy-1 cell surface antigen)
- CD34 (CD34 molecule)
- CD44 (CD44 molecule (IN blood group))
- NT5E (5'-nucleotidase ecto)
- ITGB1 (integrin subunit beta 1)
- PDGFRB (platelet derived growth factor receptor beta)
- CD276 (CD276 molecule)
- PTPRC (protein tyrosine phosphatase receptor type C)
- CD151 (CD151 molecule (Raph blood group))
- SUSD2 (sushi domain containing 2)
- CD47 (CD47 molecule)
- NGFR (nerve growth factor receptor)
- CD59 (CD59 molecule (CD59 blood group))
- SLC3A2 (solute carrier family 3 member 2)
- CD81 (CD81 molecule)
- CD19 (CD19 molecule)
- CD14 (CD14 molecule)
- BSG (basigin (Ok blood group))
- CXCL12 (C-X-C motif chemokine ligand 12)
- PECAM1 (platelet and endothelial cell adhesion molecule 1)
